# retinitis pigmentosa 45

Organism: Xenopus tropicalis
Source: Alliance of Genome Resources disease annotations
Evidence codes: IEA electronic annotation

A retinitis pigmentosa that has material basis in mutation in the CNGB1 gene on chromosome 16q13.

Associated genes (1):
- cngb1 (cyclic nucleotide gated channel beta 1): implicated via orthology, IEA based on CNGB1 (Hsa)

Identifier: DOID:0110402
Synonyms: CNGB1-RELATED CONDITION; CNGB1-RELATED DISORDERS; CNGB1-RELATED RETINOPATHY; RP45
Parent terms: is a autosomal recessive disease; is a retinitis pigmentosa
